PD179008
Homo sapiens, Probes & Drugs

Targets (4):
- CYP17A1 (cytochrome P450 family 17 subfamily A member 1): biochemical pActivity 4.68
- CYP19A1 (cytochrome P450 family 19 subfamily A member 1): biochemical pActivity 4.61
- CYP11B2 (cytochrome P450 family 11 subfamily B member 2): cellular pActivity 6.5
- CYP11B1 (cytochrome P450 family 11 subfamily B member 1): cellular pActivity 6.59
